Transcription factor: ZFHX3 (zinc finger homeobox 3)
Species: Homo sapiens
Database: ChEA3 tissue library, endocrine glands
Content: genes co-expressed with the factor in samples of this tissue

Co-expressed genes (300):
NF1P7 PTPRR SP4 KITLG RRAGC MCTP1 GPR150 KLHL21 OSBPL8 AC002400.1 ZNF805 SPAG9 NOTCH2 GADD45B VENTXP5 RBM15 OR4N3P ZNF280A MAPK6 RP5-1049G16.4 ITPRIP KLHL11 MAGEA3 IL20 CHD1
MID1 RP11-81B23.1 FHIP1A RP11-156P1.2 CRY1 RLIM POTEM RP11-983G14.5 RP11-651J20.1 PEAK1 ADAM20 NCOA3 RIMBP3C RELL1 FEM1C NBPF19 MAPK6P3 POGLUT2P1 OR4N4 RP11-69H14.9 ZNF808 ZNF460 RPS3P2 SMCR8 GNA13
MARK2P8 MAGEA2 CTD-2540L5.9 FAM241A ADNP2 ZSWIM6 TMPRSS11F BACH1 KRT18P7 DEFB1 AC092881.1 ZNF519P3 PPP1R15B LINC00431 RNF169 RP11-1070B7.3 UHRF2 BRWD3 FOLR3 ARHGAP5 NOTCH2NLA PAQR3 HCG4B FBXO32 EPHA5
USP36 OR2H2 PHB1P12 RMND5A CCNT1 GABRQ TYRO3P NAA11 ANO3 PWWP2A RNF103-CHMP3 ZNF644 CARD18 CTD-2501B8.1 VPS18 RP11-235P11.1 HIF1A BAGE2 TAF4B ETF1 TMED7-TICAM2 RNF103 FOXD1 AHR SMG1
RP11-18B3.2 RP11-299H22.3 NBPF9 AC171558.1 NBPF10 HIVEP2 GOLGA2P11 MAFG NPAT CEBPB PSMB3P2 HECA AC002075.3 HIVEP1 TMPPE ZBTB43 CELF1 SIRT1 CTBP2P8 AC073109.2 RP11-983G14.2 RP11-393I2.2 ADORA2B SMG1P3 RP11-123C21.3
TNFSF9 NUP98 SETP6 RP3-342P20.2 BLOC1S6 AC010240.2 POLR3D NBPF26 KLHL15 SRP72P2 ZNF841 POLR2MP1 SLC4A10 FAT1 MTND5P26 TNRC18P1 OTUD3 CSN2 CBX5P1 ZNF654 LYST RP11-299H22.4 CPD COX6A1P2 TRPC4
ZNF800 CLDND1 CDK5R1 OR7E100P PCDH10 MEX3B MORC4 RLF AC091813.2 MYSM1 CSAG2 MAGEB2 ZCCHC2 PLCG2 DOK5 RP11-294C11.11 SMG1P1 ZNF57 LCORL RELT OMG MIMS1 CHD2 ZNF600 LONRF2P1
RP11-59E19.3 MFAP3 HES4 ZNF473 RP4-635A23.3 DIPK2A ADAM21 LRTM3 TSEN15P2 PTAR1 SGCZ GNPDA1 ZBTB11 CDK14 CEACAMP8 SLC4A7 SQSTM1 PRNP TTI1 NUFIP2 NF1P11 SRFBP1 SPTY2D1 RALGAPA1P1 RNF175
YOD1 CCT5P1 CTD-2010I16.1 ZNF468 RIC1 PRDM8 KLF7 CREBRF AC008072.1 EPG5 CBL FERMT2 USP37 TUT7 RPL41P2 ZNF263 RP11-631M6.3 H1-6 OACYLP CTAG2 MAPRE1P1 TP53TG5 RP11-618P13.1 ANKRD50 FKBP15
CTD-2017C7.3 GOLGA4 ITGA5 RP11-635N19.2 ZNF695 FRYL ZBED6 MMP3 LRRC37A15P UBA6 RASAL2 TRIM33 COLEC10 AL109923.1 RP11-589M4.4 AGPAT4 REV3L ZNF878 NR3C1 NAP1L4P1 ABHD5 NFIL3 AGO3 RPAP2 CRYZP1
UBE4A ADAM20P3 CNNM4 IFRD1 RP11-737O24.3 RFPL4A PDE7B SLC19A2 SBNO1 SYS1 MTND6P32 RP11-328C8.2 RAB8B MIPOL1 RP11-529H22.1 RP11-669M2.2 MRPL49P2 ATP2B1 KIAA1328 GGCX SLC7A5P1 AC009303.3 KLHL26 MDN1 SMG1P2
ADAM17 FTH1P15 TMCC1P1 RPSAP52 KANSL1 CCNH GEM RP11-680G24.4 MAGEC2 SCAF8 MAGEA6 TENT5A ZNF407 GLI3 PUM1 TRIML1 GAD2 LAMP2 RP11-447G11.1 NPM1P19 DYRK3 RP11-745A24.1 TSC22D2 ZNF28 RP11-697E23.1
